Phenotype: abnormal mammary fat pad morphology
Species: Mus musculus
Database: Mouse Genome Informatics, Mammalian Phenotype annotations of single-gene genotypes
Description: any structural anomaly of the encapsulated adipose tissue associated with the mammary gland
Identifier: MP:0008904
Parent terms: is a abnormal fat pad morphology
Child terms with annotated genes: increased mammary fat pad weight (2); decreased mammary fat pad weight (2)

Genes whose perturbation gives this phenotype (6):
- Cav1 (caveolin 1, caveolae protein): Cav1<tm1Mls>/Cav1<tm1Mls> PMID:11739396
- Cbl (Cbl proto-oncogene): Cbl<tm1Ddlb>/Cbl<tm1Ddlb> PMID:9671496
- Edar (ectodysplasin-A receptor): Edar<tm1.1Bamo>/Edar<tm1.1Bamo> PMID:23415220
- Fgf10 (fibroblast growth factor 10): Fgf10<tm1Ska>/Fgf10<tm1Ska> PMID:11782400
- Map3k14 (mitogen-activated protein kinase kinase kinase 14): Map3k14<aly>/Map3k14<aly> PMID:10910194
- Net1 (neuroepithelial cell transforming gene 1): Net1<tm1.2Jafr>/Net1<tm1.2Jafr> PMID:25321414

Further genes annotated to more specific terms (3):
- Cyp19a1 (cytochrome P450, family 19, subfamily a, polypeptide 1)
- Dgat1 (diacylglycerol O-acyltransferase 1)
- Esr1 (estrogen receptor 1 (alpha))
